Organism: Homo sapiens
Source: KEA3, GTEx.coexp library
Content: genes co-expressed with the kinase across GTEx samples

Co-expressed genes (300):
CLIC2, DNAJB14, AFAP1, ADGRL2, CYYR1, PTPRG, FAM162B, TMEM204, ECSCR, MXRA7, PCDHB7, TAOK1, TIE1, SMAD6, STARD8, CAMSAP2, CYBRD1, CTTNBP2NL, GNAQ, ARHGAP29, TAMALIN, SPART, ANGPT1, SPARCL1, MFAP4,
FBLN5, FCN3, THSD1, BMP6, SLCO2A1, SLC6A4, PHLDB2, DOCK6, ITGB1, MSRB3, LAMB2, ECEL1P2, ADAMTSL3, PKD2, FCHSD2, IL6ST, ARL6IP5, SPRED1, GUCY1A1, TWSG1, C1orf54, PLS3, FERMT2, RGCC, AGER,
CHSY1, PTPRM, EHD2, C1QTNF5, MOB1B, AOC3, CD151, CD93, ECM2, PABPC5, SYDE1, HRH1, WNT2, AKT3, PCDHB10, COL4A1, CLIC4, NEDD9, CRTAP, PCYOX1, CALCRL, TBX4, RAMP2, UBE2Q2, CAV1,
HDX, COL4A2, GPC3, SBDSP1, GPR4, APBB2, SFTA1P, TACC1, A2M, VIPR1, TFPI, SELP, WWC3, LINC01169, MMRN2, AQP1, TMEM47, PCDHB6, CDH5, FGF2, NDNF, ABI3BP, DLC1, ENAH, TTC28,
PTPRB, CYB5R3, NRP1, DCHS1, NOTCH4, PTGIS, GINM1, PCDHB8, OSMR, CRTC3, LDB2, STING1, EFEMP1, IL15RA, SH3D19, CCDC50, PTTG1IP, CX3CL1, TIMP3, PKIG, YAP1, RASAL2, MRTFB, DYNLT3, GALNT18,
ITGA1, CDC50A, PCAT19, DDR2, CAV2, RIPOR1, CASKIN2, ROBO4, PCDHGB6, ESYT2, LINC01852, VWF, EDNRB, ROCK2, C5orf24, PRICKLE2, PRKG1, HECW2, ADAMTS8, RRAS, TMTC1, MPDZ, ARHGEF17, KANK3, PXDN,
OSTM1, GLS, PLEKHG2, SLIT2, HGF, ANTXR1, CNN3, IL1R1, NEK7, EOGT, ITGA3, ZDHHC15, ATRX, TBX2, CCDC102B, RERG, KCTD10, TCF21, FAT4, FGD5, SPTBN1, CDK17, SMURF2, FAM20B, COL4A2-AS1,
LHFPL6, PTPN12, CTSO, RHOJ, CD59, NPR1, LUM, MYH9, PEAR1, PPFIBP1, SUSD2, RBMS3, RIN2, POGLUT3, PLSCR4, ANO6, PCNP, EMCN, SHROOM4, ARHGAP31, HECTD2, GJA4, WWTR1, LINC02016, SERPING1,
KLF7, LEPROT, GRK5, HEG1, UTRN, CRIM1, VEGFD, ANKRD29, IL33, CPNE8, MACF1, AIDA, BCL6B, STXBP4, RSF1, SLC12A4, LRCH2, VSTM4, TMEM255B, PRSS23, PLXDC2, TBX2-AS1, RAP1B, RBMS1, NCKAP5,
LBH, EDNRA, SESTD1, TCF4, ESAM, PALM2AKAP2, SCARF2, EFNB2, LRRC32, ITGAV, TRPC6, ARMCX1, SPRED2, WWC2, SGCE, DGKH, MINDY4, PHACTR2, RTL8B, PLXND1, COL4A2-AS2, CLEC1A, PLEKHH2, CALHM5, PCDHB12,
EPAS1, CLEC14A, MSN, EMP2, GUCY1B1, MTMR2, S1PR1, CASP12, JCAD, ATL3, FMO2, RAMP3, ACVRL1, PCDHB9, RBMS2, RNF180, TEK, PIK3C2A, SPRY4, INMT, ENG, LINC02875, STOM, CAVIN2, EID1,
HMCN1, ROCK1, COLEC12, PDGFRB, PDGFB, ADGRF5, ARL13B, GUCY1A2, GPRC5A, TMEM100, FBXL7, SH3RF3, PTGIR, PCDHGB7, KCTD12, CRK, CAVIN1, ARHGEF12, ZEB1, DOCK4, COX4I2, ERG, TGFBR2, SLIT3, GLIS2

Kinase: BMPR2 (bone morphogenetic protein receptor type 2)
